Transcription factor: PITX3 (paired like homeodomain 3)
Species: Homo sapiens
Database: ChEA3 tissue library, adipose
Content: genes co-expressed with the factor in samples of this tissue

Co-expressed genes (300):
MYBPH, SOX8, MYL11, HSPB3, MYMK, DOK7, UTS2R, PAX7, SMPX, MYOD1, TNNI1, RAPSN, KLHL41, ACTC1, CACNG1, MYH3, SCT, SBK2, CAVIN4, TNNC1, GREP1, CHRNA1, SHD, TNNT2, FNDC5,
CHRND, RPL7P3, MEGF10, PRKAG3, HJV, FOLR1, DUSP13B, C6orf15, SSTR5, VGLL2, SRL, MYF5, CAV3, ACTN2, CACNA1S, PRR32, MYO18B, SCN5A, COX6A2, SMYD1, KREMEN2, LCE3A, TRIM54, OTOF, UNC45B,
ITGB6, VASH2, ARPP21, RAB15, ASB5, TAS1R1, CSDC2, MYL4, PCDH8, KISS1, CEACAM16, FITM1, CHRNG, NOTUM, AGTR2, ADGRA1, FGFR4, SYNPO2L, TRIM55, INS-IGF2, PACSIN1, MYL1, XIRP1, MMP11, MYBPC2,
FXYD4, ENO3, MEX3A, POU4F1, SGCA, ADAMTS7P3, CDH15, STYXL2, HES6, JPT1, STAC3, ERFE, PPFIA4, RP4-614C10.4, RP11-766F14.2, HS6ST2, C1QL4, KRT80, CTD-2195M15.1, IL17B, SRPK3, KCNF1, ARNT2, TNNT1, CH507-42P11.2,
RP11-134G8.2, HTR3E, RP11-799D4.1, ELAVL2, WNT10A, ANKRD1, TACR3, RP11-146F11.4, CCDC185, HS3ST5, NEU2, SLX9, WDR5, NMRK2, EFNA2, CKB, ZNF668, SH3GL3, RP11-529A4.4, CACNG4, TMSB15A, NGFR, ZNF579, ADAM19, MSGN1,
TEAD4, HCN2, MYL6B, KLHL40, NCS1, KCNH2, EIF4EBP1, CTU1, FLNC, MYF6, AJUBA, ADAT3, DOHH, MSTN, PPP1R14B, SPINDOC, MTSS2, IGFBPL1, FAM222A, MAPK15, SLC7A5, SPATS2L, PDLIM4, MISP, RCAN1,
SERPINA11, NHP2, JPH2, TCF3, ARSI, ERCC2, CTD-2503O16.1, CHRNB1, SMARCB1, CRMP1, FHL3, ARL4D, JOSD2, IGSF23, MEX3D, CREB3L1, C1orf105, TUBB6, GPC1, SLC22A31, ELAVL1, SH3GL1, DDA1, PTK7, MEIS3P2,
SOX12, ALPL, FOXO6, NT5DC2, NICOL1, ZNF787, PRELID1, HMGB3, MRPL12, CCDC137, RRS1, PRPS1, SERPINH1, SLC25A6, FAM166AP4, ZMYND19, CCDC8, SRM, PROB1, ARHGAP39, NPW, SGTA, RELL2, EMC6, ASH2LP1,
COL5A1, TPRX1P1, NTMT1, MYOZ2, DAPK3, CDK16, MIF, MAP2K2, TTC4P1, PPP2R3B, CNPY1, SPRN, SEC13, RTL8C, GPC2, NOP16, ZNF628, SSTR4, POP7, SYDE1, MZT2B, APOL5, NXPH2, WNT9A, UBE2J2,
RPL21P133, CARM1, NUDT10, CHRM4, LRRC14B, PTDSS2, AP2S1, HSPBP1, ETV2, SCX, CRACD, RPS2, NXN, SIRT6, CTB-50L17.10, MDH2, SAC3D1, SDF2L1, BCRP3, MYPOP, SPATC1L, NACC1, DNLZ, PPP5C, PFN1,
KLF16, FTLP15, DBN1, MLST8, SELENOH, CCNA1, REXO4, LMAN2, LONP1, MRPL4, BLOC1S4, PPP4C, GEMIN7, PDLIM7, TSR3, KLC2, SLC35A2, EMD, SIX2, TMEM250, TMUB1, FDX2, HHIPL2, HMGA1P7, FAM171A2,
RP11-495P10.9, YIF1A, AHSA1, NXT1, ENTREP3, MRPS12, CLPP, GLRA4, AKT1S1, AC009237.17, AC009238.7, TTC9, CDK4, FBLL1, MPG, THOP1, CDR2L, RYR1, PTMS, CCNE1, BCAR1, NUDT16L1, C19orf47, TRMT61A, TRAF4
